# TG(24:1(15Z)/18:3(6Z,9Z,12Z)/18:3(6Z,9Z,12Z))

Organism: Homo sapiens
Source: Harmonizome dataset HMDB Metabolites of Enzymes
Set type: metabolite
Association: protein-metabolite associations by manual literature curation
Measurement: association by literature curation

Genes (34):
APOA1, APOA4, APOA5, APOB, APOC3, APOE, CD36, CEL, CES1, CETP, CPT1A, CPT1B, CPT2, DGAT1, DGAT2, LIPA, LIPC, LIPE, LIPF, LIPG, LPL, MGLL, MOGAT1, MOGAT2, MOGAT3,
MTTP, P4HB, PLB1, PNLIP, PNLIPRP1, PNLIPRP2, PNPLA3, PNPLA4, SLC27A1

Link: http://www.hmdb.ca/metabolites/HMDB52175
